Organism: Homo sapiens
Source: Harmonizome dataset CCLE Cell Line Gene CNV Profiles
Set type: cell line
Association: gene-cell line associations by copy number variation of gene across cell lines
Measurement: copy number variation by microarray

High copy number (1305):
CAMKK2, MPHOSPH9, RSRC2, TESC, MIR5188, MAP1LC3B2, ANAPC5, LINC00934, RILPL1, RILPL2, CDK2AP1, GTF2H3, MIR4304, KNTC1, ABCB9, KDM2B, P2RX4, RFLNA, PEBP1, HNF1A-AS1, RFC5, TMED2, HPD, TCTN2, DNAH10,
LRRC43, ATP6V0A2, RNFT2, P2RX7, DIABLO, HSPB8, HCAR3, HCAR2, HCAR1, MTRFR, CLIP1-AS1, UBC, NOS1, ARL6IP4, MIR620, VPS37B, ADAM28, IL31, DENR, DDX55, SETD1B, PSMD9, ACADS, OGFOD2, HRK,
KMT5A, DHX37, SPRING1, C12orf43, RNF34, ZNF664-RFLNA, B3GNT4, MIR3908, WSB2, MORN3, ORAI1, BCL7A, KSR2, TAOK3, NCOR2, LINC01089, CCDC62, SBNO1, SCARB1, ZNF664, TMEM120B, LOC100507091, MLXIP, RHOF, ZCCHC8,
EIF2B1, MED13L, PITPNM2, OASL, CLIP1, CCDC92, VSIG10, LINC00173, HNF1A, FBXO21, MIR4472-2, VPS33A, CFAP251, SNRNP35, HIP1R, SUDS3, BRS3, HTATSF1, VGLL1, SNORD127, FKBP3, KLHL28, PRPF39, FANCM, MIS18BP1,
TOGARAM1, DORIP1, RMND1, FSCB, APEH, MST1, CDHR4, RNF123, AMIGO3, GMPPB, INKA1, MIR5193, UBA7, IP6K1, CAMKV, TRAIP, NR1D2, LINC00691, THRB-AS1, MIR4792, UBE2E2, THRB, HESX1, PDE12, TASOR,
ASB14, APPL1, SPATA12, IL17RD, CCDC66, ARHGEF3-AS1, WNT5A, BSN-DT, BSN, NKIRAS1, RPL15, UBE2E1, MIR564, TMEM42, ZDHHC3, EXOSC7, CDCP1, LARS2-AS1, CLEC3B, TGM4, LIMD1, LIMD1-AS1, KIAA1143, KIF15, ZNF501,
ZNF502, TMEM158, LARS2, XCR1, CXCR6, RTP3, CCR1, CCR2, CCR3, CCR5, SACM1L, CCRL2, LTF, TCAIM, ZNF445, ZNF35, ZNF660, ZNF197, ACTR8, SELENOK, CHDH, FYCO1, DENND6A, ARF4, SDHAP1,
IL17RB, DOCK3, SGO1-AS1, SGO1, RAB5A, EFHB, PP2D1, PDHB, KCTD6, PXK, ACOX2, RPP14, ABHD6, DNASE1L3, FAM107A, FAM3D, CFAP20DC, KAT2B, MIR4791, ERC2-IT1, SATB1, KIF13B, ESRG, VENTXP7, STXBP6,
SPPL3, CIT, PXN, PLA2G1B, MSI1, SIRT4, GCN1, MIR4700, UNC119B, MLEC, COX6A1, PXN-AS1, RPLP0, BICDL1, MIR4498, RAB35, MIR1178, PRKAB1, TMEM233, MIR4307, LINC00645, SRRM4, NOVA1, BRI3BP, TMEM185A,
FBXW8, LINC01551, FOXG1, MIR5586, RPL10L, MIR548Y, CACNA2D3-AS1, LRTM1, SLC6A20, CCR9, CRIPTO, LRRC2, ALS2CL, TMIE, PRSS50, LOC100132146, ZKSCAN7, SLMAP, MIR128-2, FLNB, APOD, TUSC7, KCNH8, ABHD12B, TMX1,
PYGL, DMAC2L, CDKL1, ATL1, MAP4K5, SAV1, NIN, TRIM9, EIF1B, RPL14, ENTPD3, ZNF620, ZNF621, ZNF619, ENTPD3-AS1, POLE2, KLHDC1, RNF10, COQ5, DYNLL1, NRAV, CABP1, GATC, TRIAP1, SRSF9,
POP5, LINC01588, LINC01599, VCPKMT, NEMF, ARF6, KLHDC2, CCSER1, LINC00648, SOS2, L2HGDH, RARB, EGLN3, DNAH12, ARHGEF3, IGBP1P1, CACNA2D3, MDGA2, LZTFL1, LRR1, RPS29, RPL36AL, MGAT2, DNAAF2, STAC,
SLC4A7, NEK10, EOMES, DLGAP5, LGALS3, SETMAR, LINC00640, FRMD6-AS2, FRMD6, MOBP, ZNF385D, CCDC54, SNORA6, SNORA62, RPSA, LINC00882, LOC339862, CSRNP1, WDR48, SLC25A38, XIRP1, GORASP1, TTC21A, CX3CR1, CCR8,
FERMT2, GNPNAT1, ERO1A, PSMC6, STYX, PCNP, TRMT10C, ACVR2B-AS1, ACVR2B, ZBTB11-AS1, XYLB, ZBTB11, RPL24, SCN10A, EXOG, CEP97, PDCL3P4, NXPE3, SCN5A, COCH, G2E3, SCFD1, LOC100506071, NFKBIZ, LOC152225,
BAZ1A, SCN11A, OXSM, LINC00692, NGLY1, TOP2B, MIR4442, TXNDC16, MIR624, AP4S1, STRN3, GPR137C, ZBTB20, GPX1, ZBTB24, SMPD2, MICAL1, PPIL6, AZI2, CMC1, PRKD1, EAPP, COL8A1, CNIH1, CGRRF1,
GMFB, CDKN3, MIR4308, WDHD1, SOCS4, SAMD4A, MAPK1IP1L, GCH1, ARPP21, MIR3938, MIR4790, ARL8B, EDEM1, CFL2, AKAP6, CDC50CP, EGOT, SUMF1, KTN1, KTN1-AS1, LINC00520, RPL13AP3, TBPL2, ATG14, FBXO34,
DDHD1, ZCWPW2, MIR5580, HECTD1, GPD1L, BHLHE40-AS1, BHLHE40, ZPLD1, UBP1, PDCD6IP, TBC1D5, EIF1B-AS1, MYRIP, MIR3714, PLCL2, ZNF860, OSBPL10, DAZL, SPTSSA, LNP1, IGSF11-AS1, MIR198, DUBR, LRRC58, FSTL1,
GPR156, FIG4, NR1I2, GSK3B, ARB2BP, UPK1B, B4GALT4, MIR3921, SENP7, TEX55, TMPPE, SUSD5, CRTAP, FOXO3, FBXL2, TOMM70, SNX6, ARHGAP5, LRRN1, BMP4, IMPG2, NPAS3, ITPR1, CCR4, GLB1,
TRIM71, CNOT10, DYNC1LI1, CMTM6, CMTM8, CMTM7, GTPBP8, ERC2, CLASP2, RMP64, MIR4446, SPICE1, CFAP44-AS1, SIDT1, CFAP44, ZBED2, CIP2A, CNTN4-AS2, CD96, NECTIN3-AS1, NECTIN3, NIT2, TBC1D23, OR5H14, OR5AC2,
OR5H1, OR5H15, SRP54, PTPRG-AS1, PLCXD2, POLQ, MIR567, C3orf52, GCSAM, GABRR3, SLC9C1, ARL6, TAGLN3, PHLDB2, ABHD10, TMPRSS7, TRNT1, CRBN, IL5RA, CD86, RABL3, NDUFB4, HGD, GTF2E1, CASR,
DPH3, OXNAD1, LSAMP, ALCAM, CFAP91, COX17, POPDC2, PLA1A, ARHGAP31, CD80, TMEM39A, TIMMDC1, POGLUT1, ADPRH, CBLB, CCDC60, AK9, RIOX2, CRYBG3, CMSS1, FILIP1L, COLQ, MIR4270, METTL6, MIR4796,
SH3BP5-AS1, HACL1, EAF1, COL6A4P1, NR2C2, CAPN7, RBSN, FGD5-AS1, MRPS25, SH3BP5, BTLA, MIR563, ANKRD28, HCLS1, TMEM45A, ABI3BP, SEC23A, MIA2, FBXO33, GEMIN2, LOC100288846, TRAPPC6B, PNN, LRFN5, HHLA2,
NAA50, USF3, MYH15, RETNLB, TRAT1, FAM86DP, CD200R1L, CD200R1, SLC35A5, LINC00635, DZIP3, CNTN4, FEZF2, CEP15, CD200, OR5H6, ILDR1, CCDC174, BOC, STXBP5L, FGD5, SLC6A6, XPC, CHCHD4, TMEM43,
LSM3, LINC00698, RFTN1, DTX3L, PARP14, PARP15, SLC49A4, LOC100129550, MYLK-AS1, WDR5B, FAM162A, HACD2, MIX23, ADCY5, PDIA5, CSTA, SEC22A, SLC15A2, EAF2, ROBO1, BTD, ATG3, MYLK, ARGFX, MAGI1-AS1,
LRIG1, SLC25A21-AS1, FAM229B, CCN6, TUBE1, LAMA4, BBX, LINC00639, CCDC80, LOC100287632, GBE1, DRD3, ZNF80, QTRT2, MAGI1, IFT57, FBXO40, ZDHHC23, ATP6V1A, CCDC191, OR5K1, CLDND1, GPR15, OR5K2, LINC01205,
CPOX, DPPA4, ST3GAL6-AS1, OR5K4, OR5K3, GUCA1C, LINC00636, BRK1, LHFPL4, OR5H2, NUP210P1, CCDC14, GRIP2, ROPN1, C3orf22, TXNRD3, MIR5002, CHST13, UROC1, ZXDC, CFAP100, HSPBAP1, KPNA1, PARP9, HRH1,
KLF15, MIR4503, SEMA5B, MIR885, SEC13, GHRLOS, GHRL, LINC00606, LINC00852, GOLGB1, IQCB1, FANCD2OS, LOC401052, CIDECP1, EMC3, FANCD2, CD47, IRAK2, GAP43, BRPF1, OGG1, CAMK1, TADA3, ARPC4, MTMR14,
FAM194C, CEP85L, UMPS, ZNF717, PRRT3-AS1, CRELD1, PRRT3, CIDEC, JAGN1, IL17RE, ARPC4-TTLL3, TTLL3, RPUSD3, IL17RC, SLC6A11, ADAMTS9, MIR4272, CLEC14A, SSTR1, PLN, PROK2, GPR27, MIR1284, EIF4E3, CPNE9,
MIR568, ALDH1L1-AS1, ALDH1L1, SLC41A3, ALDH1L1-AS2, TIGIT, GRAMD1C, ALG1L1P, FAM86JP, KBTBD8, LINC00488, RAD18, C3orf85, DPPA2, ST3GAL6, FOXA1, CHL1, THUMPD3-AS1, THUMPD3, SETD5, SRGAP3, PRSS46P, FGD5P1, VGLL4, SLC6A1-AS1,
SUCLG2, TATDN2, TPRXL, RAB7A, LINC00312, SSUH2, CAV3, OXTR, EBLN2, MIR5704, MUC13, MIR3134, LOC653712, CFAP92, ACAD9, GP9, RHO, H1-8, SNTN, C3orf49, THOC7, EFCC1, RAB43, PRICKLE2-AS3, EFCAB12,
CNBP, MBD4, ADAMTS9-AS2, IFT122, PSMD6-AS2, ATXN7, PRICKLE2-AS2, LINC00994, PRICKLE2-AS1, SLC25A26, CNTN3, FOXP1, PLXNA1, MIPOL1, ZBTB20-AS1, ABTB1, PODXL2, MCM2, TPRA1, SEC61A1, MIR548I1, PAX9, TRH, VHL, ACKR4,
H1-10-AS1, HMCES, COPG1, H1-10, SNORA7B, RPL32P3, UBA5, NPHP3, DCBLD2, NPHP3-AS1, TOPBP1, CDV3, BFSP2, SYNPR, SYNPR-AS1, TAMM41, CHCHD6, SHQ1, WNT7A, TMCC1-DT, ROPN1B, EEFSEC, SLC6A1, LINC00879, TF,
ATP2B2, KALRN, HDAC11, NUP210, ACAD11, PIK3R4, COL6A6, ASTE1, ATG7, LOC90246, NPHP3-ACAD11, NUDT16, LOC339874, NUDT16L2P, TAFA4, NEK11, DNAJB8-AS1, DNAJB8, GATA2, ITGB5, PPP4R2, GXYLT2, ISY1, ISY1-RAB43, PSMD6,
SRPRB, PRICKLE2, PLXND1, ROBO2, MIR5092, HEG1, SLC12A8, NKX2-8, NKX2-1, RYBP, MGLL, FAM86HP, RUVBL1, MIR3136, TMF1, FBLN2, BRMS1L, PTCSC3, INSM2, NFKBIA, RALGAPA1, OSBPL11, OCM2, PSMA6, TIMP4,
MKRN2OS, SYN2, TSEN2, MKRN2, PPARG, ZNF148, UBA3, FRMD4B, RPN1, LINC01565, TMEM40, DNAJC13, ATP2C1, MRPL3, SNORA58, FAM177A1, PRORP, PPP2R3C, RPL32, SNORA7A, CAND2, IQSEC1, TMCC1, ACP3, GRM7,
C3orf36, COL6A5, PDZRN3, RAB6B, SFTA3, MBIP, SNX4, KBTBD12, EOGT, TAFA1, ZNF654, C3orf38, LINC00620, LMOD3, ARL6IP5, LINC00960, FRG2C, SLCO2A1, ALG1L2, AMOTL2, MIR504, FGF13-AS1, FGF13, IGSF11, HTR1F,
MORC1, ANAPC13, MIR4788, CDR1, SRD5A1P1, F9, LINC00632, SOX3, KY, CEP63, EPHA6, LMCD1, NRL, CPNE6, CARMIL3, DHRS4L1, FITM1, DCAF11, EMC9, PSME2, PSME1, PCK2, MIR1324, MIR5688, RNF31,
CHMP4A, REC8, TM9SF1, IPO4, TSSK4, MDP1, IRF9, NEDD8, NEDD8-MDP1, GMPR2, TINF2, TGM1, LDOC1, CGGBP1, MIR124-1, MIR124-1HG, ZIC3, GPR101, LINC00892, ARHGEF6, CD40LG, MIR934, MIR597, MIR320D2, CXorf66,
MIR505, SPANXD, MAGEC2, MIR598, SLC35G5, NSUN3, TSPYL4, GATA4, BLK, MIR570, RYK, CMA1, MIR1322, SDHAP2, LYPD6B, LOC286083, LMCD1-AS1, MTMR9, SLC25A21, CBLN3, RIPK3, NFATC4, KHNYN, SDR39U1, NYNRIN,
ADCY4, RABGGTA, LTB4R, NOP9, CIDEB, LTB4R2, DHRS1, PCCB, DEFB134, NEIL2, CTSB, POU1F1, CHMP2B, MIR4795, DHFR2, SPANXC, DEFB135, FDFT1, MAGEC3, DEFB136, PTPRG, KIF5C, TDH, TNKS, EPC2,
ERICH1, PRSS55, PINX1, CTSG, GZMH, GZMB, TFG, TDRP, NAALADL2, LINC00208, MSL2, SPANXB1, C8orf74, STX19, FBXO25, ATP11C, MAGEC1, MIR596, ARL13B, SPANXN4, STAG1, FAM167A-AS1, FAM167A, RP1L1, SOX14,
A4GNT, ADGRG7, LOC340357, ZNF596, MIR3926-2, MIR3926-1, LONRF1, CADM2-AS2, KBTBD11, IL20RB, COL6A4P2, CLN8, SOX7, FOXL2NB, FOXL2, NME9, PRR23B, PRR23C, PRR23A, LOC729732, DLC1, RBMX, SNORD61, MCF2, EPHB1,
SPANXN2, SLITRK4, UBE2NL, DBR1, ARMC8, CLDN18, MITF, DZIP1L, SLC35G2, NCK1, DHRS4L2, C8orf48, PISRT1, SPANXN1, PPP2R3A, MRAS, BPESC1, SLITRK2, AP1G2, MIR890, MIR891A, MIR891B, MIR888, MIR892A, MIR892B,
JPH4, DHRS4-AS1, DHRS2, SPANXN3, VGLL3, OR10G3, SALL2, FMR1NB, FMR1, FMR1-AS1, NMNAT3, MIR514A1, RBP1, OR10G2, RBP2, MSRA, ESYT3, FAIM, CEP70, PRSS45P, ZFHX2, THTPA, CADPS, HOXB13, PRAC2,
PRAC1, MIR3185, CEBPE, C14orf119, METTL3, LOC100287015, INTS10, LPL, RPGRIP1, RAB2B, TOX4, SNORD8, SUPT16H, SNORD9, CHD8, TTLL6, ATP6V1B2, CALCOCO2, ATP5MC1, GIP, SNF8, UBE2Z, MUC20, IGF2BP1, PXYLP1,
SLC25A36, MIR510, MIR548I4, DHRS4, MRPS22, OR4E2, LZTS1, COPB2, TRIM42, PIK3CB, MIR208B, DEFA10P, LZTS1-AS1, DLGAP2, CDH24, SLC7A8, REM2, ACIN1, DAD1, MIR4707, RBM23, C14orf93, HAUS4, PRMT5, AJUBA,
PSMB5, PSMB11, NKX2-6, DEFA4, DEFA6, IMMP2L, ABHD4, SPSB4, MIR506, MIR507, MIR508, SLC7A7, LRP10, MIR509-2, MIR509-1, MIR509-3, OXA1L, NGDN, MMP14, MRPL52, LINC00641, ANGPT2, MIR208A, NAT2, STC1,
PROS1, NAT1, LOC100128993, XRN1, SLC18A1, MCPH1, XKR5, MIR514B, BCL2L2, PPP1R3E, PABPN1, BCL2L2-PABPN1, SLC22A17, OR5AU1, IL25, CMTM5, EFS, MYH6, HNRNPC, RPL23AP53, OR4K13, MYH7, MIR4659A, MIR4659B, DEFB1,
GS1-24F4.2, TMEM253, ZNF219, RNF7, GRK7, ATP1B3, TRPC1, PAQR9, LOC100507389, ZBTB38, CSGALNACT1, HOMEZ, DIPK2A, CNTN6, RASA2, SH2D4A, OR6S1, AGPAT5, RNASE1, MIR548I3, ARHGEF10, LOC100289361, RNASE7, RNASE8, ARHGEF40,
CHST2, U2SURP, ASAH1, TPPP2, NDRG2, RNASE13, DOK2, LOC286114, GK5, GFRA2, OR11H12, PLS1, OR4K17, TBP, PDCD2, PSMB1, SLC39A2, METTL17, OR4K14, RNASE2, ANG, OR4L1, RNASE6, EDDM3B, EDDM3A,
XPO7, TFDP2, ATR, SLC9A9-AS1, CLSTN2, LOC154449, MIR4644, DLL1, LINC00242, C6orf120, DYNLT2, PHF10, LINC00574, ERMARD, WDR27, PCOLCE2, MYOM2, OR4N5, PCM1, RNASE9, RPPH1, PARP2, RNASE12, RNASE11, OR4K15,
MIR514A3, MIR514A2, OR11G2, MBD5, FAM157A, FAM120B, TRMT9B, SH2D6, PSD3, RNASE10, PNP, SNORD126, TTC5, CCNB1IP1, BEND3P3, TMEM108, FGL1, GALNT15, MAMLD1, ADAM22, NEFL, PIP4P1, APEX1, KLHL33, OSGEP,
TEP1, NEFM, RNASE4, OR11H4, OR11H6

Low copy number (202):
PLA2G5, AKR7L, CYP4X1, TCTA, AMT, NICN1, DAG1, RHOA, CBFA2T3, LRTOMT, ANAPC15, GALK1, ITGB4, OTUB1, DTD1, RET, HLA-H, NHSL2, EPHX1, PEX7, AK5, PALLD, SPRYD3, IDE, HCG4B,
TGFBR2, NTAN1, GRIA3, GLIS1, CACNA1D, MIR548AI, GABRG3, MARCHF7, POM121L8P, MIR4722, KRT84, LY6D, LYNX1, TP63, CTU2, MALT1, BAZ2B, CALHM6, CALHM5, TSPYL1, CALHM4, MYLK2, TPX2, MAVS, GRM5,
PIEZO1, ID1, MIR3193, HCK, DUSP15, TRAPPC3L, BCL2L1, COX4I2, FOXS1, DAB1, HM13-AS1, SOX5, LCA5, ELOVL4, CCM2L, TPBG, IBTK, TENT5A, RIPPLY2, CYB5R4, MCTS2, HM13, TM9SF4, LINC00028, MAS1,
POFUT1, PDRG1, TTLL9, TSPYL3, PLAGL2, HLA-A, XKR7, LYPD8, ZNF26, COMMD7, OR14I1, TBX18, PRSS35, TTK, MRAP2, REM1, DEFB124, LOC729603, LINC01347, SNORA29, SNORA20, TCP1, MRPL18, PNLDC1, CTSO,
AIRN, DSE, DEFB123, ACAT2, LOC100129518, RWDD2A, PGM3, ATG5, DEFB119, MTRES1, PGBD2, SNAP91, CEP162, LPAL2, DEFB121, DEFB122, POPDC3, WTAP, MIR3918, LINC01621, DEFB118, LIN28B-AS1, MAPRE1, C20orf203, NT5E,
KIF3B, SYTL3, SIM1, ASXL1, QRSL1, IGF2R, POU3F2, MIR548O2, SLC22A3, SLC22A1, BPIFB2, DOP1A, POPDC1-AS1, CRYBG1, BPIFA2, BPIFA4P, OSTCP1, BPIFB6, ME1, BPIFB3, PRDM1, NDUFAF4, LOC149950, LIN28B, MIR4643,
UBE3D, SNHG5, SNORD50B, SNORD50A, BPIFA1, BPIFB1, IYD, ULBP3, FBXL4, COL10A1, NT5DC1, RAET1G, RAET1K, ULBP1, ULBP2, RAET1E, LRP11, EZR, SLC22A2, MIR2113, BEND3, DNMT3B, SYNCRIP, RTN4IP1, TAGAP,
HACE1, NUP43, ZNF672, ZNF692, MMS22L, SOD2, MANEA, PRDM13, CCNC, PPP2R2B, LOC100128176, RAET1L, SH3BGRL2, GJA10, CASP8AP2, MCHR2, BCKDHB, MCHR2-AS1, COQ3, ROMO1, NFS1, SNX14, RAET1E-AS1, SNTA1, PNISR,
TPI1P3, DEFB116

Gene list: GSU
A immortal human stomach-derived cell line cell that has the characteristics: Human cell line derived from gastric cancer. Established from the cells in ascites. (Cell Line Ontology, CLO_0050794)
